Organism: Canis lupus familiaris
Source: miRDB v6.0
Method: targets predicted by MirTarget, scored from 50 to 100; a score above 80 is most likely real

Predicted targets, score 80 to 90 (36):
ARHGAP12, C15H1orf185, C9H17orf75, CLDN8, CPT1C, DNM1L, ELF2, FNIP1, GRAMD2B, HNRNPU, JAG1, KRT20, KRT222, LTV1, MAP3K1, MBLAC2, NFIA, NFIB, NR2C2, OSR1, PAN3, PDCD4, PITX2, RAD52, RRM2B,
SC5D, SCML1, SEMA3D, SKI, SLC2A12, SOX5, ST8SIA3, THAP5, TMEM170A, TRAPPC6B, UBE2D3

Predicted targets, score 90 to 100 (19):
KLF3, ZNF367, CCDC32, RMND5A, BCL7A, PLEKHA1, YOD1, ARHGAP24, PELI1, SPART, ZNF287, SPRY1, MAGOH, KRIT1, RALGPS2, ZNF804B, UIMC1, TTR, PBRM1

Transcript models since retired from RefSeq, score 80 or more (123):
XM_014121402, XM_005630160, XM_547575, XM_547148, XM_014111595, XM_536601, XM_014108359, XM_014111762, XM_014121403, XM_005626651, XM_014117784, XM_014108918, XM_014121401, XM_014119796, XM_005624527, XM_005631782, XM_005630159, XM_005632439, XM_014117782, XM_014115412, XM_014107428, XM_014113358, XM_014121868, XM_014107427, XM_005625675,
XM_003433475, XM_014108917, XM_005632445, XM_005619215, XM_005626654, XM_014112371, XM_005634104, XM_005624528, XM_014111761, XM_014111596, XM_014111764, XM_548891, XM_859534, XM_014117766, XM_014111800, XM_005631785, XM_014117759, XM_005624526, XM_014117245, XM_005628279, XM_014117760, XM_005632452, XM_005634102, XM_014108919, XM_014108915,
XM_003435468, XM_014121869, XM_014112996, XM_014108357, XM_005622091, XM_532252, XM_014113732, XM_014112370, XM_014108916, XM_014121404, XM_014117765, XM_014108348, XM_005631787, XM_014120835, XM_005632453, XM_005632440, XM_005624529, XM_014108365, XM_850887, XM_014117783, XM_548883, XM_014111802, XM_014118938, XM_014108360, XM_014117780,
XM_014113734, XM_014111798, XM_014108361, XM_005625677, XM_014117764, XM_014116592, XM_003435469, XM_005632448, XM_005625674, XM_005632450, XM_014113731, XM_005620084, XM_014120836, XM_005637355, XM_014117688, XM_543145, XM_005632441, XM_014121602, XM_005624530, XM_014110344, XM_014121405, XM_014106498, XM_014111763, XM_005638152, XM_005631784,
XM_005617402, XM_014121867, XM_014113736, XM_005635483, XM_005623379, XM_005637351, XM_014117731, XM_014117779, XM_014113735, XM_014113733, XM_005632449, XM_005626169, XM_848855, XM_014117781, XM_014111805, XM_014111801, XM_005620083, XM_005630158, XM_014107348, XM_014108914, XM_005632442, XM_014108349, XM_005617401

microRNA: cfa-miR-21
